# Unilateral Hypotonia

Organism: Homo sapiens
Source: DisGeNET, all sources
Class: Sign or Symptom

Score 0.3 or more (6):
ABAT, LETM1, MECP2, RRM2B, CHST14, KANSL1

Score 0.1 to 0.3 (2):
- SNAP25 (synaptosome associated protein 25)
- SNAP25-AS1 (SNAP25 antisense RNA 1)

UMLS: C0751330
